Organism: Homo sapiens
Source: miEAA, GO Annotations indirect mature

microRNAs (27):
- hsa-miR-186-5p
- hsa-miR-193a-3p
- hsa-miR-193b-3p
- hsa-miR-3187-3p
- hsa-miR-3190-5p
- hsa-miR-329-5p
- hsa-miR-335-3p
- hsa-miR-3692-3p
- hsa-miR-384
- hsa-miR-3925-3p
- hsa-miR-425-5p
- hsa-miR-4464
- hsa-miR-4528
- hsa-miR-4529-5p
- hsa-miR-4677-3p
- hsa-miR-4679
- hsa-miR-4748
- hsa-miR-4768-5p
- hsa-miR-548av-3p
- hsa-miR-548g-3p
- hsa-miR-5571-3p
- hsa-miR-6833-3p
- hsa-miR-6845-3p
- hsa-miR-6873-3p
- hsa-miR-766-3p
- hsa-miR-7975
- hsa-miR-8070

microRNA set: endonucleolytic cleavage to generate mature 3'-end of SSU-rRNA from (SSU-rRNA, 5.8S rRNA, LSU-rRNA) (GO:0000461)
